Organism: Homo sapiens
Source: miEAA, MNDR precursor

microRNAs (12):
hsa-mir-1184-1, hsa-mir-124-2, hsa-mir-124-3, hsa-mir-151a, hsa-mir-1972-1, hsa-mir-203a, hsa-mir-371a, hsa-mir-451a, hsa-mir-486-1, hsa-mir-509-1, hsa-mir-663a, hsa-mir-664a

microRNA set: Carotid Artery Diseases
